Organism: Rattus norvegicus
Source: Rat Genome Database disease ontology annotations
Evidence codes: ISO sequence orthology

Genes annotated directly (1):
- Umps (uridine monophosphate synthetase): ISO from ClinVar PMID:25741868

Disease: Orotic Aciduria II
Identifier: DOID:9008120
Synonyms: OMP Decarboxylase Deficiency; Orotidylic Decarboxylase Deficiency
Parent terms: is a purine-pyrimidine metabolic disorder
